GO term: mitotic spindle disassembly
Species: Drosophila melanogaster
Database: Gene Ontology annotations
Description: The controlled breakdown of the spindle during a mitotic cell cycle.
Identifier: GO:0051228
Synonyms: mitotic spindle breakdown; mitotic spindle catabolism; mitotic spindle degradation; spindle breakdown during mitosis; spindle degradation during mitosis; spindle disassembly during mitosis
Parent terms: is a mitotic spindle organization; is a spindle disassembly
Aspect: biological process
Evidence codes: IBA biological aspect of ancestor

Genes annotated directly (2):
- CG12010 (uncharacterized protein): involved in, IBA
- TER94 (Transitional endoplasmic reticulum 94): involved in, IBA
